Disease: retinitis pigmentosa 1
Species: Homo sapiens
Database: GenCC gene-disease validity submissions
Identifier: MONDO:0008377

Genes (1):
- RP1 (RP1 axonemal microtubule associated): definitive (autosomal dominant, Ambry Genetics); definitive (autosomal dominant, Illumina) PMID:10391211 PMID:10484783; strong (autosomal dominant, Labcorp Genetics (formerly Invitae)) PMID:10391211 PMID:10391212; strong (autosomal recessive, Labcorp Genetics (formerly Invitae)) PMID:11960024 PMID:15863674; 2 more
